Organism: Drosophila melanogaster
Source: Gene Ontology annotations
Aspect: molecular function
Evidence codes: IEA electronic annotation

Genes annotated directly: enables, IEA (12):
- foi (fear-of-intimacy)
- Zip42C.2 (Zinc/iron regulated transporter-related protein 42C.2)
- Zip89B (Zinc/iron regulated transporter-related protein 89B)
- Zip42C.1 (Zinc/iron regulated transporter-related protein 42C.1)
- Zip99C (Zinc/iron regulated transporter-related protein 99C)
- Zip71B (Zinc/iron regulated transporter-related protein 71B)
- CG42542 (uncharacterized protein)
- Zip48C (Zinc/iron regulated transporter-related protein 48C)
- Catsup (Catecholamines up)
- Mvl (Malvolio)
- Zip88E (Zinc/iron regulated transporter-related protein 88E)
- Zip102B (Zinc/iron regulated transporter-related protein 102B)

Further genes annotated to more specific terms (207):
ATP7, Atpalpha, bdg, BI-1, blot, brv1, brv2, brv3, bumpel, Ca-alpha1D, Ca-alpha1T, Ca-beta, Ca-Ma2d, cac, Calx, CG10413, CG10470, CG10804, CG10864, CG1090, CG11155, CG12061, CG12376, CG12773, CG13223,
CG13793, CG13794, CG13795, CG13796, CG14743, CG14744, CG15279, CG16868, CG1688, CG1698, CG17167, CG2076, CG30379, CG31904, CG33061, CG33296, CG33673, CG34396, CG34430, CG42340, CG4239, CG42594, CG42638, CG43066, CG43155,
CG4476, CG5348, CG5989, CG6293, CG8850, ChT, clumsy, CNT1, CNT2, Ctr1A, Ctr1B, Ctr1C, DAT, dmGlut, Eaat1, Eaat2, eag, Ekar, Elk, EMRE, fwe, galene, Gat, GC1, GC2,
GluRIA, GluRIIA, GluRIIB, GluRIIC, GluRIID, GluRIIE, GlyT, Grik, Hk, iav, Ih, ine, Ir76b, Irk1, Irk2, Irk3, Itpr, JYalpha, KaiR1D, kcc, KCNQ, kumpel, l(2)k05819, Letm1, Lfg,
List, MCU, mfrn, Mics1, MME1, NAAT1, Nach, NaCP60E, nan, NaPi-III, Ncc69, Nckx30C, Ndae1, Nha1, Nha2, Nhe1, Nhe2, Nhe3, NKCC, Nmda1, nompC, Ntl, Or10a, Or7a, Or94b,
Or98a, Orai, Orco, Ork1, pain, para, Pkd2, PMCA, ppk, ppk10, ppk11, ppk12, ppk13, ppk14, ppk15, ppk16, ppk17, ppk18, ppk19, ppk20, ppk21, ppk22, ppk23, ppk24, ppk25,
ppk26, ppk27, ppk28, ppk29, ppk3, ppk30, ppk31, ppk5, ppk6, ppk7, ppk8, ppk9, Prestin, prt, pyx, Recs1, rpk, rumpel, RyR, sand, sei, SERCA, SerT, Sh, Shab,
Shal, Shaw, Shawl, SK, slo, SLO2, Smvt, spict, SPoCk, stj, stol, Task6, Task7, tipE, trp, TrpA1, Trpgamma, trpl, Trpm, Trpml, uex, VGlut, Vmat, wtrw, ZnT33D,
ZnT35C, ZnT41F, ZnT49B, ZnT63C, ZnT77C, ZnT86D, zyd

GO term: metal ion transmembrane transporter activity
Enables the transfer of metal ions from one side of a membrane to the other.
Identifier: GO:0046873
Parent terms: is a monoatomic cation transmembrane transporter activity
Child terms with annotated genes: potassium ion transmembrane transporter activity (57); sodium ion transmembrane transporter activity (107); calcium ion transmembrane transporter activity (68); magnesium ion transmembrane transporter activity (4); transition metal ion transmembrane transporter activity (25); metal cation:monoatomic cation antiporter activity (20)
